GO term: carbon catabolite regulation of transcription
Species: Homo sapiens
Database: Gene Ontology annotations
Description: A transcription regulation process in which the presence of one carbon source leads to the modulation of the frequency, rate, or extent of transcription of specific genes involved in the metabolism of other carbon sources.
Identifier: GO:0045990
Synonyms: regulation of transcription by carbon catabolites
Parent terms: is a regulation of DNA-templated transcription; is a cellular response to nutrient
Child terms with annotated genes: carbon catabolite regulation of transcription from RNA polymerase II promoter (1); carbon catabolite activation of transcription (2)
Aspect: biological process
Evidence codes: TAS traceable author statement

Genes annotated directly (1):
- USF1 (upstream transcription factor 1): involved in, TAS PMID:19303849

Further genes annotated to more specific terms (2):
SRF NCOA1
